PAX5 (paired box 5)
Homo sapiens, RegNetwork

Targets (1643):
ZFAND2A, KANSL1, NSD1, CD37, SYT9, PTP4A2, SERPINB5, TNFRSF17, LTB4R2, GFRA1, TUSC1, RNU11, CFAP276, POLG, NR2F1-AS1, KCNG1, RASSF5, LOC100132078, CRY1, LY86, PPAN-P2RY11, CAMK2G, TRAPPC2, MYL2, DUSP1,
NUDCD2, TRAPPC2L, XPO7, LAMC2, DUSP22, CCDC137, KRT222, AQP5, RBM20, YWHAE, SNORD51, DEGS2, COA8, CNNM1, CLLU1, TRPC6, CARINH, ACTR1A, XG, KIAA0930, TPR, TXNDC11, ZNF750, CDK13, STRN4,
GIT1, PEX10, CENPM, EHF, ZNF251, B3GNT9, DGCR5, KCNK3, GSS, TMT1A, BHLHE40, LGALS9, DMKN, LOC91450, SULT2A1, ACTB, ICMT, FOXE1, MKS1, PTMA, SPIN1, IFI27, MATCAP1, INTS12, CCDC102A,
SP5, JUP, PRDM16, GRINA, UBTF, ATP2B1-AS1, DSG3, TMEM145, CKLF-CMTM1, MYO1B, CORO1A, KRT14, HS6ST3, TBP, SUPT7L, PPP2R1A, RASA3, USP12, MCM2, HAS3, LCP1, IRX4, PTPRA, DSC3, CCZ1B,
DPF1, HSPE1-MOB4, PARP14, IL12RB1, DNAJC17, WWOX, ZFP64, HDAC3, KRT4, HLA-DMB, OPTN, RASA1, CA5A, LITAF, LRP3, SEMA7A, UBC, SULF2, NAPSA, ELF4, NAV2-AS4, BAG5, ZFYVE19, KLF7, FOXN3,
LRCH4, NFYC-AS1, TPRN, PRDM12, ODR4, LMNB2, HLA-DMA, SGMS1, RHCG, SPAG8, KCNK1, IL20RB, PDGFRA, VAV3-AS1, FAU, SCUBE3, THAP7, HOXD13, SFXN2, LOC401463, ST6GALNAC2, KRT75, CDHR4, ANKRA2, PROM2,
EIF5B, DIPK2A, ARGLU1, XPR1, GFI1, MIR18A, PMEPA1, HLA-DQA2, MGAT2, NXNL2, DDHD1, PSME3IP1, LINC01126, LSAMP, PHRF1, SNX18, KCNQ2, STMN2, SKA3, CCL3, CTNNB1, LGALS7B, DEPDC5, THSD4, CTSV,
CD19, KIF13A, SH2D5, SCARF2, GPR82, SHBG, PTEN, SF3B4, FOXL2, ZDHHC1, FUT3, TCEAL3, STX5, PYM1, MIR33B, GNA12, GJB4, SEPTIN9, ENKD1, TIMP1, IL1B, DPY30, STARD13, TLR6, SKAP1,
HOXD10, GRK4, ST3GAL1, AGFG1, FAM221B, ZIC1, BANK1, CAD, CPSF7, SNORA4, TAS1R1, P2RY8, EIF4G2, IDI1, JUNB, MMP10, SNU13, RFC1, ACTN1, TMEM134, PCIF1, DNAJC7, LHX1, DGKA, SQOR,
MIR4657, MYO9A, EBI3, MIR4514, PPP1R13B, SAP130, KANSL1-AS1, PIGG, GATA3, SMO, SLC22A8, ASMTL, GMPS, BLNK, NFKBID, PAFAH1B2, DNAH10, CAMK2N1, IRF2BP1, SERPINB13, PER2, CRTAM, XBP1, MIR2861, BCL2,
NPTXR, FGF20, TDRD1, ADCY2, ENTPD1, AMZ2P1, GOLGA1, LRP2, UBAP2L, BCAS1, RING1, DICER1-AS1, XRRA1, RUMY4, TLL2, PIGV, PGAM2, MXD4, TNXB, MIR17, SNORD105B, NOTCH2, CD22, CBX6, HSPB1,
CSTA, PRKCE, FAM151B, MALAT1, RHBDL1, GCH1, PIM3, BTBD3, CDK9, NTNG1, ECPAS, RAB7A, GNA13, ZSCAN29, TMEM79, FAM174C, MMRN2, TCF7, BCL7C, HCST, TRIM69, RBFOX2, KRT16, QRICH1, TMEM132E-DT,
RSPH1, AFTPH, PPAN, CABP1, GAS7, HCG17, VSTM2B, SNORD105, SEMA3E, WNK2, CLDN9, TSPO, DVL2, IGFL1, GRM6, YWHAZ, ABR, PPP5D1P, SLC35B4, FRS3, TBC1D4, MIR203A, MTNAP1, HSPE1, RIMS3,
NCOA3, RPIA, HECA, MAGI3, MIR19B1, ITGB4, TAPT1, AGR3, KCNS3, DBIL5P, YAP1, PTHLH, DUSP2, KRT6C, SIAH2, PTPN3, HNRNPLL, ALOXE3, CAB39L, PDXK, PDCD2L, ALS2CL, H1-4, CATSPERQ, KCNG3,
KIF27, PHF2, BRD10, RDX, PPP1R13L, BTBD1, OGFRP1, KLKP1, EPC2, TMEM131, LTBP3, MAP3K5, GCLM, BMP7, PLAGL2, RAPGEFL1, CRYBG1, TNFSF14, RPL28, DFFA, MIR1244-1, DET1, ZBTB14, TRPV3, MIR195,
ASTL, PIK3AP1, ESRRA, WDTC1, DARS1, HMGA1, CTDSP1, CD70, SETD5, HECTD4, CLASP2, LHX2, HECTD1, AARS1, LOC100272217, GRP, SMC4, ANKHD1-EIF4EBP3, DDX46, WASHC2C, MARCHF5, PPP4R1L, NDUFS1, CHKA, DLL4,
CCNK, DSC2, HES5, ARFGAP3, DAXX, CCND1, ZFX, FGD2, ZNF462, KPNA2, ZC3H7A, CCDC34, C1orf116, ANKRD63, EFNA3, DCUN1D5, CHST14, MACROH2A1, CALML3, FUS, SLC12A2, KCNK15, SULT1A4, SLC16A14, RAB40C,
NPAS2, RELCH, BCL2L2-PABPN1, IL1R2, BAG1, IL1RN, MTG1, PLA2G10, DLG5, ELAPOR2, ARPC1A, AREG, ETFB, H2BC20P, KLHL25, CCK, NEAT1, EDA, KRT5, RETREG2, CRACR2B, ZNF367, PCDH1, MLLT6, NCKIPSD,
RETREG3, IGDCC3, APRT, PKP3, METTL17, CHD5, HS6ST1, FAM43B, SLC35D4, PRDM8, DUOX1, RECQL5, ACOT7, MYCN, PRRX2, HINT2, CLEC16A, VPS18, PVRIG, CYBA, MAPKAPK3, TFF1, ABAT, TRAK1, CMTM4,
G0S2, HLA-DQA1, MAB21L1, PLD6, RBBP7, MAP3K14, TUB, KRTDAP, MIR4321, NUCLEOLIN, VPS13A, MFHAS1, PPP2CA, SMIM30, IRF2BPL, ROCK1P1, ZFP62, GPR137C, TNFSF9, IFT74, SMG1P3, THAP7-AS1, WNT3, NCOA7, DPAGT1,
ATG9A, ATP6V0D2, UNC5A, RREB1, TMEM25, ITGAX, PRIMA1, PRR7, PPP1R15A, IL6ST, RTN3, SNTG2, KRT15, OXLD1, GAPVD1, CIT, P2RY11, MAP4K1, KHSRP, USP6NL, PSD, HAR1B, ACTR2, KRT31, EIF4ENIF1,
MAST1, DENND6A, EVL, ZNF503, NOTCH3, KRT17, MIR1470, PSIP1, TGFB1, WAC-AS1, WIPI2, JDP2, TRIM33, ACVR2B-AS1, SEPTIN2, ZNF3, GRHL3, ZNF574, TTC7A, SYT13, GSK3A, NECTIN1, PPM1D, KRTAP5-AS1, RO60,
PRDM1, SRCAP, DCUN1D4, USP15, SLC12A2-DT, MAP1LC3B2, ARIH1, IQCE, DCAF6, CPLX2, MIR718, SORL1, SELENOS, ECE2, RASGEF1A, ELOC, SEC61A1, KCTD1, TSKS, H2BC5, SCARNA13, ECHDC1, ARTN, TNFRSF21, SLBP,
ABCD1, PTPN6, NKX2-1, KIAA0319L, NFATC4, ABCC10, SRGAP2B, KRT18, SH3TC1, WDR25, VAV2, UNC80, SEC22B, IL17D, LCNL1, GPR158-AS1, CEACAM6, AFDN, KRT6B, PGBD5, SPATS2, USP27X, KLF10, FHL2, IRAG2,
SYT17, SMAD7, LYPLAL1-DT, WNT2, USP49, LRCH3, PLCG2, CNOT6, ARID1A, ANXA3, ANKMY2, ZBTB4, NFATC1, CLU, NEK6, GPR108, LIMK2, FOXA1, CCDC142, CA12, RNF103, FAM117A, MOB4, IKZF3, TIMM8A,
CTF1, ADCY1, WTAP, MIR20A, GREB1, CAMK2B, TRIM28, SCO2, CYB5D1, ZNF200, LOC100130691, KLC3, TRHDE, LTBP2, MYB, ZNF136, POU2F2, MOB1A, HSH2D, CALML5, NPY, ST14, CD44, CD68, BLOC1S3,
CXCR1, CSF2, KCTD12, IL23R, GPR55, WDR74, FOXN2, SERPINB3, TOP1, BRMS1L, PGLS, GPT, SHISAL2B, VGLL1, DHRS11, ZNF143, CIRBP, KCNK9, COL27A1, ZNF250, SIX3, KPNA3, NAPSB, HLA-DRA, ATP6V0D1,
UBALD1, MIR4740, GRAP2, KRT1, PLEK, HIVEP2, MIR183, MECP2, FZD5, MIR940, LBX1-AS1, MSH2, BEND6, PAX5, CD79A, HPS1, GABBR2, CTBP1, RIC1, C16orf54, FERMT1, CLNK, MIR3180-3, MIR26B, EPGN,
VEZF1, CCR7, CCDC159, ARSD, DENND1C, MIR1244-2, PABPN1L, ATXN7, SLC27A1, RAE1, AKIRIN1, RTEL1, NAB1, ZNF664-RFLNA, CNFN, WDR89, LAD1, SDR42E1, SART1, GNGT2, ERCC1, CLEC17A, GARIN5A, STXBP5, MICAL1,
CNTFR, SP140, RMRP, CCNJL, SNORA28, NKX2-2, RHBDL3, MIR219A1, PTPN1, PALLD, PERP, DPYSL3, KIF2A, P2RY10, TNFRSF12A, NELFE, NFATC3, ALG3, WDR54, CEP350, HEXA-AS1, C19orf33, STK24, ACVRL1, PPP1R9A,
TRAF3, NCBP2, DBNL, KCNS2, YWHAB, TMEM238, LSP1, SMIM10L2A, C1orf74, ANKRD28, SLC25A33, PSMB8, EPHA3, TFEB, RRAD, FXYD3, LRRC42, IGF1R, DDX17, SERPINB10, IFT122, TBXT, LGALS7, TRAPPC3, CAP1,
BCL2A1, ZC2HC1A, GJB3, ELAC2, RAB12, PFKM, SERPINB2, GABRQ, HS3ST3A1, CEACAM21, GMPR, GPR68, CSNK1G1, NEDD4L, HOXA10, TBCCD1, BLMH, ENSA, TSHZ3, RNF213, LIPT1, MLPH, DNAJC22, LMCD1, CKB,
SELPLG, CHEK2, VSIG10L, RTRAF, IGF2, INKA2, YWHAG, KLHDC8B, MPZL1, AANAT, IQCF6, TIFA, UBE2L3, DSG1, CRYZL1, IGSF1, NALF2, MIER1, KCNMB4, CACNA1C, RIOK2, TTLL6, SNHG7, LINC01588, CLPB,
HS3ST2, HDLBP, SEMA3F, CASP14, AGPS, PKP4, SLCO2A1, KRT19, FANCM, KCNG2, MEX3B, UBOX5, ZNF580, AKT2, GSDMD, ST3GAL5, VAV3, GUCY2D, UBE2I, COL4A2-AS1, EOMES, RASSF3, PDGFA, HMGXB3, HSPBAP1,
KLK8, FAHD2B, HLA-DPB1, LEF1, CALM3, METAP2, AVEN, CBR3, EEF1AKMT1, CDKN1A, CELSR3, CEP41, DSC1, YWHAQ, PUS1, PATZ1, GIN1, SSH2, RPS7, ETNK2, TRPC3, SBK1, GLG1, SOWAHD, ADIRF,
FOXI3, ARHGAP21, TAFA5, TMEM52, PLXNC1, SYT12, MS4A1, CABIN1, MMP1, UBALD2, STUB1, CCDC97, MXI1, CPEB2-DT, SERPINB7, AP3B1, TNXA, GGN, HLA-DRB1, MIR762, FAM168B, MIR196B, UGCG, MRPL40, MIR497,
ICAM3, MIR3614, RAG2, CREBBP, ABLIM3, SUGCT, OSBPL2, MGAT3, MYL5, CELF5, DBP, MAPK4, KIAA1328, TFR2, CAPN14, NRF1, ALKBH6, CACNG4, RUNX3, BAHD1, SAV1, RAPGEF5, CTCF, C12orf57, ZG16B,
CIRBP-AS1, TSC22D2, GRIN2A, SNX24, GRM3, COQ7, ELL3, ADTRP, LSR, BAG4, RHOH, MIR3180-2, HIVEP1, GPR27, PYCR3, NSMCE1, LONRF1, FKRP, MZT2B, SIRT6, HOTTIP, HOXC12, PPM1A, MARCHF7, NHS,
EML2, SHISA7, MIR16-2, GJB5, GNAT1, INSYN1, SNX16, RPSAP9, ZCCHC7, MIR3180-5, STX17, TLE4, NPAS4, FOXD3, APLNR, WNT7A, ELAPOR1, CYP1B1, ITGAL, TFAMP1, ICOSLG, SETD1B, ID2, MIER2, SCRT1,
ACBD5, ZP3, WT1-AS, AQP3, BBS2, INPPL1, SLC35E2B, PTPRC, NOL9, CCSER2, RPP14, TLR1, ZBTB45, HCN4, LAT, H4C16, ARHGAP15, FAM131B, LINC00693, CABLES1, KLHL22, TP53, HMSD, MYL11, EBF1,
TSPAN14, SMG9, PRKAR1B, APP, FOXP4, IGFLR1, OLFM1, GUCY1B1, TNRC18, PPP1R16B, TFAP2C, GNA15, FRMD5, REL, DYNC2I2, ATF6B, VWA7, NCOA6, CNOT11, CAPG, AIRE, TCTA, CCDC28B, BDNF, CCDC57,
SDC1, PBRM1, WHRN, ABHD11, LONRF2, PYGL, LINC00336, TEX46, LRRC56, SH3PXD2A, SLC2A5, PITPNA, PLA1A, ZDHHC5, CCDC85C, EXOC8, NHLRC1, LCN2, NTRK1, CIDEB, CYB561, GTPBP1, COX14, SPTBN4, KPNA1,
NACC1, EBF3, THRAP3, SPNS2, HOXA10-AS, SBSN, SLC13A3, GPR176, REXO1, MAFB, CLDND1, BOK-AS1, KCNMA1, PRDM10, STN1, RAD21, PHLDA1, SOCS4, ARHGAP23, PSMB9, EIF2B4, RAB35, NKG7, PGCKA1, ZNF653,
ANKRD27, CPNE5, CELF2, PNPLA8, MIR19A, FREY1, MAD1L1, RNF216-IT1, ZRANB3, SLC25A28, HCAR2, DEAF1, ZBTB42, GPR87, SNED1, MNX1-AS1, MRPL20, FLJ12825, WBP1, TP53AIP1, PTK6, WASF1, NPW, UBE2A, RUVBL1,
FAM193B, EDEM1, KCNH8, LMCD1-AS1, SHKBP1, CKLF, MIR4800, CEACAM1, ZNF516, RPL7, PJA2, CAPN7, QKI, IGFL3, CREB3L2, PRRT3-AS1, EPS15L1, KLF13, PPP1R1B, WDHD1, GSC, CNNM4, PIGL, C2CD4D-AS1, FOXO1,
DLK2, ZNF862, CCDC81, RCL1, MIR3610, TRAF3IP3, CCKBR, ZNF182, RAB3IL1, ANKS1A, MSL1, EIF2AK1, C1orf21, NEUROD2, TUBA8, NUDT18, PSTPIP1, CD74, HCG18, TMEM198, RNF13, SRF, IKZF1, KRT6A, BEAN1,
RFTN1, IRF6, NDC1, IRS2, CDH24, AGBL5, SCEL, IL4I1, NIBAN3, MIR5703, GSDME, GALNT10, WHR1, TAF4B, CCDC85B, ZNF837, SLC4A1AP, C2, IRX3, GRID1, HGSNAT, SCAF4, OTUD3, CYC1, MBOAT7,
GSDMA, CAMTA1, SNORA41, POLR3GL, XYLB, MAP1B, ASCL1, TRIM8, TMED2, PLEKHA4, DLK1, ZNF441, IRF2, EEF1B2, FOXQ1, SCYL1, NR3C2, SNHG10, ABCB4, FBXO4, ADCY5, YARS1, BRD2, POMGNT1, ADORA2A,
LAMA3, KRT13, ULK4, FAM89B, PRMT1, LOC730183, IGSF22, FZD9, PTTG1IP, DLG3, SALL3, UPK2, ID3, NAGLU, FBXW11, ST6GALNAC3, MIR9-3, KSR1, LOXL2, FSD2, SNTA1, GPR18, ALDH3B2, FUT2BP, GBA1,
TNFRSF13C, ANKRD30BL, P2RY2, ZNHIT2, CEND1, ZNF446, SOX12, SLC35F5, SZRD1, NOL4L-DT, SULT2B1, PLEKHD1, USP9X, TSSK3, ERF, HMG20B, BIRC6, DMRT2, CAVIN3, CAVIN1, DDX59, LOC100287944, EGR2, DUOXA1, EIF5,
MIR208B, PPIF, TLR7, TRA2B, HOXC5, LINC01465, PPT2-EGFL8, MED12L, SRC, HOXC6, PRNP, NOP14-AS1, MTRNR2L2, POU2AF1, SERINC2, KLF5, KRT39, ZNF664, HDGF, CPD, NBL1, LENG1, FAM222B, MIR22, CEACAM5,
TERT, MLF2, RB1, SLC6A9, MOB3A, TNS4, DNMBP, UPK1B, RHOQ, FOXO4, TLE3, DNAL4, TNFRSF6B, GBX2, AFAP1L2, GABBR1, SMARCD3, MTCH1, OSBPL7, FOXD2-AS1, DPP4, DLX1, KRT33A, FASTKD5, ERP44,
VOPP1, ZNF704, AP2B1, TICAM1, ICAM1, ZCCHC2, LINC00910, ICOS, CCDC92, RAB22A, TPST1, RUMY2, NECTIN4, CLIC1, PTCH1, LIPG, CYB561A3, WDR20, NCKAP1, PKDCC, EHBP1L1, PTPRJ, TMEM40, HOXC13-AS, SLC44A1,
CRIM1-DT, WDFY3, LOC100289230, FES, GPR132, CIAO1, MYH14, HPS3, MIR22HG, C2CD2, SMG1P5, CAPS, UNC93B1, GRIK3, ARHGEF28, P4HA3, P4HB, PHPT1, AAMP, PURB, FOXJ3, KLF6, ARHGAP10, CLMP, PLGRKT,
NOTUM, VPS35L, LYPD5, JAG1, RUBCNL, SYNJ1, MED11, TFCP2L1, SENP1, PLEKHA5, SPNS1, IGF2-AS, KLF14, CREG2, MIR1469, MIR765, SNX5, GPR183, PIAS3, STAG3, MIR15B, CARNMT1, MAN1C1, NRG1, YIPF3,
FBXW7, PLXNB1, HEXA, TGIF1, GPR88, NR2F2, LAMB3, RNF227, CHD6, GSK3B, SOCS1, COA1, SEMA6C, DTNB, CIITA, FBXO22, HMMR, CSF1R, RALGDS, CD40LG, JAG2, HOXC4, RASAL3, KRT33B, C17orf107,
SEL1L3, CLPTM1, RAB43, LDB3, COTL1, PRR15L, NCS1, EFNB3, TBC1D14, CDK16, RELL2, WBP1L, UBASH3B, IL36G, ZNF581, FBXO44, TOMM6, SEPHS1, LAPTM5, DMAP1, TAF11, PLEKHM2, TAOK2, DOCK8-AS1, CD59,
B4GALT2, TOX2, MET, AGR2, PRMT8, STK11, GIMAP8, SH2B3, NPTX2, SPATA20, NUDT8, NF1, KAT5, STK17B, MAP3K6, TGM1, IL21R, PPFIBP2, AAAS, ENOPH1, PSEN1, HOXC9, RNASE7, AJM1, UBL7-DT,
NCOR1, DLGAP4, KIFC1, INSM1, IFIT1, SAMD3, WIPF1, RERE, C11orf96, PARP6, DYNLT1, STOML2, TAF5, FANCA, TMSB4X, KLF1, ANKRD35, NFKBIA, SPAG9, KBTBD13, IL16, BEND4, MSI1, ASTN2, MTIF2,
KLHL35, MFSD11, PPT2, RGS1, FAT1, BLK, BTBD9, ZBTB5, BARX1, ZFP36, APLP2, TASOR, COL9A2, ZNF503-AS2, MIR3188, SOCS7, TMEM119, ANGPTL6, JADE2, CDC14B, BCL2L2, LOC100129620, ZCWPW1, FLYWCH1, RANBP1,
HOXA-AS3, TBX21, SMARCE1, ZNF23, GPD2, MTMR4, CEBPG, DACT3, NAA38, SLC4A7, ETS1, DDR1, MIR3960, MSX2, CDKL1, ZZEF1, MIR4492, EFCAB5, PLEKHS1, SOX21, UNC5C, RAB38, HR, APBB1IP, ELAVL3,
CEP15, ZBTB32, PRMT2IP, SERPINE2, RUNX1, HVCN1, KCTD18, NPNT, GRB2, ATP5IF1, TCF15, RTF1, ITGB7, CCDC177, N4BP3, CCDC88B, KDM1A, HLA-DPA1, MAP2K4, CCDC71, TWIST1, ACP1, NOTCH2NLA, TOB1-AS1, ATG16L1,
THOC6, PAXBP1, OSBP, MIR497HG, H1-10-AS1, DLGAP1, MTRNR2L8, SAMD12-AS1, GPATCH4, SNCAIP, AMZ1, MIR3180-1, PKD1, MIR641, DRAP1, RABL6, ZFP36L2, INSC, IRAK1, MIR3677, ALDH1A3, TLR10, FPGS, TNK2, SPIB,
GPR15LG, SNX30, CARMIL2, NOL4L, FCER2, SLC7A5P2, RPS5, MIR1244-3, MIR5004, TJAP1, DMTF1, LHX6, MLLT10, HLA-DQB1, PDE2A, SECISBP2L, BAX, BCL9L, BCAS4, FLOT1, SCN5A, FYN, PPA2, BATF3, SLC2A1,
BAHCC1, PGK1, ZNF335, FRMD6, TXNDC9, ABHD2, PICART1, IL18, PAFAH1B1, NDUFA11, FAM43A, CAPZB, LINC00515, SIK1, TRIM39, ANKHD1, FA2H, ING1, ATOSB, ECE1, ARHGAP32, GLCCI1, TMEM8B, LRG1, DGKH,
SPN, MIR92A1, TRIM39-RPP21, TSPOAP1, CDC73, EEF1DP3, ITSN2, GATA2, CCDC106, BMPR2, MIOS, ZDHHC7, LGR4, OTUD7B, INHBB, IL1A, SCX, BRD3
